# carbohydrate derivative metabolic process

Organism: Bos taurus
Source: Gene Ontology annotations
Aspect: biological process
Further genes annotated only to more specific terms: 610
Evidence codes: IEA electronic annotation

The chemical reactions and pathways involving carbohydrate derivative.

Genes annotated directly: involved in, IEA (14):
B4GALNT1 HEXA NAGLU LOC786974 GFPT1 GPI DCK HEXB DGUOK B4GALNT2 HK3 DNPH1 LOC132342133 GFPT2

Identifier: GO:1901135
Synonyms: carbohydrate derivative metabolism
Parent terms: is a metabolic process
Child terms with annotated genes: fructose 6-phosphate metabolic process (8); fructose 2,6-bisphosphate metabolic process (4); aminoglycan metabolic process (58); amino sugar metabolic process (30); pentose-phosphate shunt, oxidative branch (4); glycoprotein metabolic process (246); nucleoside metabolic process (38); nucleotide-sugar metabolic process (32); 2'-deoxyribonucleotide metabolic process (29); glycoside metabolic process (11); glyceraldehyde-3-phosphate metabolic process (7); ribose phosphate metabolic process (178); fructose 1,6-bisphosphate metabolic process (4); beta-D-galactose catabolic process via UDP-galactose, Leloir pathway (3); glucose 6-phosphate metabolic process (16); alditol phosphate metabolic process (11); carbohydrate derivative catabolic process (148); carbohydrate derivative biosynthetic process (406); liposaccharide metabolic process (76)
